Organism: Homo sapiens
Source: miEAA, miRPathDB GO Biological process mature

microRNAs (2):
hsa-miR-124-3p, hsa-miR-379-3p

microRNA set: positive regulation of fibroblast growth factor production
